Organism: Homo sapiens
Source: RegNetwork

Targets (1):
- CDC5L (cell division cycle 5 like)

Regulator: PLRG1 (pleiotropic regulator 1)
